Compounds and their targets, Probes & Drugs
Organism: Homo sapiens

JWH-293: CNR2 (biochemical pActivity 7.39); CNR1 (biochemical pActivity 7.0)
PD241960: CNR2 (biochemical pActivity 7.4)
JWH-268: CNR2 (biochemical pActivity 7.4); CNR1 (biochemical pActivity 5.86)
JWH-346: CNR2 (biochemical pActivity 7.41); CNR1 (biochemical pActivity 7.17)
ethyl 2-(adamantane-1-amido)benzoate: CNR2 (biochemical pActivity 7.47)
JWH 250: CNR2 (biochemical pActivity 7.48); CNR1 (biochemical pActivity 7.96)
JWH-151: CNR2 (biochemical pActivity 7.52)
JWH-364: CNR2 (biochemical pActivity 7.54); CNR1 (biochemical pActivity 7.47)
JWH 018 adamantyl carboxamide: CNR2 (biochemical pActivity 7.54; cellular pActivity 7.23); CNR1 (biochemical pActivity 7.47; cellular pActivity 7.27)
JWH-245: CNR2 (biochemical pActivity 7.6); CNR1 (biochemical pActivity 6.56)
JWH-366: CNR2 (biochemical pActivity 7.62); CNR1 (biochemical pActivity 6.72)
JWH-367: CNR2 (biochemical pActivity 7.64); CNR1 (biochemical pActivity 7.28)
DRONABINOL: CNR2 (biochemical pActivity 7.64); CNR1 (biochemical pActivity 7.86); FABP1 (biochemical pActivity 6.0)
(±)10(11)-EDP Ethanolamide: CNR2 (biochemical pActivity 7.65; cellular pActivity 7.65); CNR1 (biochemical pActivity 9.37; cellular pActivity 9.37)
JWH-292: CNR2 (biochemical pActivity 7.7); CNR1 (biochemical pActivity 7.54)
PD182364: CNR2 (biochemical pActivity 7.7); CNR1 (biochemical pActivity 7.64)
JWH-249: CNR2 (biochemical pActivity 7.7); CNR1 (biochemical pActivity 8.07)
onternabez: CNR2 (biochemical pActivity 7.74; cellular pActivity 7.95)
PD180296: CNR2 (biochemical pActivity 7.77); CNR1 (biochemical pActivity 8.28)
PD092134: CNR2 (biochemical pActivity 7.7; cellular pActivity 7.65); CNR1 (biochemical pActivity 7.55; cellular pActivity 7.4)
JWH-150: CNR2 (biochemical pActivity 7.82); CNR1 (biochemical pActivity 7.22)
onternabez: CNR2 (biochemical pActivity 7.94; cellular pActivity 7.24)
MN-25: CNR2 (biochemical pActivity 7.96); CNR1 (biochemical pActivity 6.61)
RO-6839828: CNR2 (biochemical pActivity 7.96; cellular pActivity 7.96)
A-834735: CNR2 (biochemical pActivity 8.02; cellular pActivity 9.12); CNR1 (cellular pActivity 7.92)
JWH-368: CNR2 (biochemical pActivity 8.04); CNR1 (biochemical pActivity 7.8)
AZ-599: CNR2 (biochemical pActivity 8.05); CNR1 (biochemical pActivity 7.9; cellular pActivity 7.12); KCNH2 (biochemical pActivity 5.51)
PD091174: CNR2 (biochemical pActivity 8.06; cellular pActivity 8.33); CNR1 (biochemical pActivity 7.38; cellular pActivity 7.38)
cannabinoid receptor-2 agonists: CNR2 (biochemical pActivity 8.0; cellular pActivity 7.96)
JWH-147: CNR2 (biochemical pActivity 8.15); CNR1 (biochemical pActivity 7.96)
CB1/2 agonist 1: CNR2 (biochemical pActivity 8.18; cellular pActivity 7.45); CNR1 (biochemical pActivity 8.82); FAAH (cellular pActivity 5.23)
JWH-145: CNR2 (biochemical pActivity 8.19); CNR1 (biochemical pActivity 7.85)
PD242380: CNR2 (biochemical pActivity 8.32)
AM-4768: CNR2 (biochemical pActivity 8.32); CNR1 (biochemical pActivity 8.59)
SCH-225336: CNR2 (biochemical pActivity 8.35)
Valategrast hydrochloride: CNR2 (biochemical pActivity 8.37); CNR1 (biochemical pActivity 9.34)
AM-2389: CNR2 (biochemical pActivity 8.38; cellular pActivity 8.29); CNR1 (biochemical pActivity 9.8)
PF-03550096: CNR2 (biochemical pActivity 8.4); CNR1 (biochemical pActivity 5.84)
JWH-370: CNR2 (biochemical pActivity 8.4); CNR1 (biochemical pActivity 8.25)
COR 170: CNR2 (biochemical pActivity 8.42; cellular pActivity 8.42)
